# aspartate carbamoyltransferase activity

Organism: Candida albicans SC5314
Source: Gene Ontology annotations
Aspect: molecular function
Evidence codes: IBA biological aspect of ancestor

Catalysis of the reaction: L-aspartate + carbamoyl phosphate = N-carbamoyl-L-aspartate + H+ + phosphate.

Genes annotated directly (1):
- URA2 (bifunctional carbamoylphosphate synthetase/aspartate transcarbamylase): enables, IBA

Identifier: GO:0004070
Parent terms: is a carboxyl- or carbamoyltransferase activity
